spinocerebellar ataxia 4
Mus musculus, Alliance of Genome Resources disease annotations

An autosomal dominant cerebellar ataxia that is characterized by progressive ataxia, dysarthria and peripheral neuropathy that has material basis in heterozygous trinucleotide repeat expansion (GGCn) in the ZFHX3 gene on chromosome 16q22.

Identifier: DOID:0050957
Synonyms: SCA4; spinocerebellar ataxia, autosomal dominant, with sensory axonal neuropathy; spinocerebellar ataxia type 4
Parent terms: is a autosomal dominant cerebellar ataxia
Evidence codes: IEA electronic annotation

Associated genes (3):
- Zfhx2 (zinc finger homeobox 2): implicated via orthology, IEA based on zfh2 (Dme)
- Zfhx3 (zinc finger homeobox 3): implicated via orthology, IEA based on ZFHX3 (Hsa), zfh2 (Dme)
- Zfhx4 (zinc finger homeodomain 4): implicated via orthology, IEA based on zfh2 (Dme)
